Gene list: ICK
Species: Homo sapiens
Database: Harmonizome dataset KEA Substrates of Kinases
Description: intestinal cell (MAK-like) kinase. Eukaryotic protein kinases are enzymes that belong to a very extensive family of proteins which share a conserved catalytic core common with both serine/threonine and tyrosine protein kinases. This gene encodes an intestinal serine/threonine kinase harboring a dual phosphorylation site found in mitogen-activating protein (MAP) kinases. The protein localizes to the intestinal crypt region and is thought to be important in intestinal epithelial cell proliferation and differentiation. Alternative splicing has been observed at this locus and two variants, encoding the same isoform, have been identified. [provided by RefSeq, Jul 2008] (NCBI Entrez Gene Database, 22858)
Link: http://www.ncbi.nlm.nih.gov/gene/22858
Set type: kinase
Association: substrate-kinase associations from low-throughput or high-throughput phosphoproteomics data
Measurement: association by data aggregation

Genes (4):
- BAG6 (BAG cochaperone 6)
- CILK1 (ciliogenesis associated kinase 1)
- KIF3A (kinesin family member 3A)
- RPTOR (regulatory associated protein of MTOR complex 1)
